# negative regulation of inflammatory response

Organism: Homo sapiens
Source: Harmonizome dataset GO Biological Process Annotations 2023
Set type: biological process
Association: gene-biological process associations from curated gene annotations
Measurement: association by literature curation

Any process that stops, prevents, or reduces the frequency, rate or extent of the inflammatory response. (Gene Ontology, GO_0050728)

Genes (112):
GPER1 GIT1 PTGER4 APOE IL22RA1 C1QTNF3 YES1 TRIM65 TNFAIP6 VPS35 PROC SRC IL13 IL4 PLCG1 APOA1 RORA GBA1 MKRN2 CYLD IL10 FPR2 IGF1 ARNT PTPN6
LPCAT3 METRNL SHARPIN NR1D1 REG3A PRKCD SAA1 IL10RA MVK GHSR PYDC2 KLF4 HLA-DRB1 STAT3 IL22 ELF4 MEFV NR1H3 MACIR CDH5 CXCL17 GSTP1 ADIPOQ GPR31 SMPDL3B
IRGM FYN TIPE2 ISL1 MMP26 PPARD RPS19 OTULIN MAPK14 RHBDF2 EXTL3 FFAR4 APCS GRN PPARG ALOX5 FXR1 TYRO3 IL33 TNFRSF1A AOAH FEM1A SELENOS PLK2 PPARA
NLRP12 PTGIS GPS2 SIGLEC10 MAPK7 FNDC4 ACOD1 PTPN2 SYK GATA3 CCN3 RB1 TEK TNFAIP3 LRFN5 MFHAS1 LYN GHRL SIRPA HCK INS NLRP3 SLC39A8 AHR CD200R1
NLRC3 ELANE TRIM45 MDK FGR CD200 NR1H4 ENPP3 TREM2 SLAMF8 TNFRSF1B FURIN

Link: http://amigo.geneontology.org/amigo/term/GO_0050728
